Organism: Homo sapiens
Source: Probes & Drugs

Targets (4):
- ADRA2A (adrenoceptor alpha 2A): biochemical pActivity 5.89
- ADRA2B (adrenoceptor alpha 2B): biochemical pActivity 5.89
- ADRA2C (adrenoceptor alpha 2C): biochemical pActivity 5.89
- PNMT (phenylethanolamine N-methyltransferase): biochemical pActivity 6.75

Compound: PD217922
